# nucleus of the medial longitudinal fasciculus synencephalon

Organism: Danio rerio
Source: Alliance of Genome Resources curated wild-type expression
Aspect: zebrafish anatomy

Diencephalic nucleus that is part of the synencephalon, is located adjacent to the caudal commissure, and extends axons into the medial longitudinal fasciculus. From Neuroanatomy of the Zebrafish Brain.

Genes expressed here (24):
- septin5a (septin 5a): (Adult, RNA in situ) PMID:28261064
- pcdh19 (protocadherin 19): (Adult, RNA in situ) PMID:25612302
- pax6a (paired box 6a): (Segmentation:14-19 somites, immunohistochemistry) PMID:7946344
- dacha (dachshund a): (Pharyngula:Prim-5, RNA in situ) PMID:11850192
- atp6v0cb (ATPase H+ transporting V0 subunit cb): (Pharyngula:Prim-5, RNA in situ) PMID:20839327
- dpysl5a (dihydropyrimidinase like 5a): (Pharyngula:Prim-5, RNA in situ) PMID:15922676; (Segmentation:14-19 somites, RNA in situ) PMID:15922676
- chata (choline O-acetyltransferase a): (Adult, RNA in situ) PMID:17941721
- septin3 (septin 3): (Adult, RNA in situ) PMID:28261064
- spx (spexin hormone): (Adult, immunohistochemistry) PMID:29116147
- pcdh17 (protocadherin 17): (Adult, RNA in situ) PMID:25612302
- septin8b (septin 8b): (Adult, RNA in situ) PMID:28414113
- dpysl3 (dihydropyrimidinase like 3): (Segmentation:14-19 somites, RNA in situ) PMID:15922676; (Pharyngula:Prim-5, RNA in situ) PMID:15922676
- mtbl (metallothionein-B-like): (Adult, RNA in situ) PMID:26571427
- ucn1 (urocortin 1): (Larval:Protruding-mouth, RNA in situ) PMID:20533356
- tal1 (T-cell acute lymphocytic leukemia 1): (Pharyngula:Prim-5, RNA in situ) PMID:23714367
- pcp4a (Purkinje cell protein 4a): (Juvenile:Days 30-44, RNA in situ) PMID:16506201
- cntn2 (contactin 2): (Segmentation:20-25 somites, RNA in situ) PMID:18289389
- septin5b (septin 5b): (Adult, RNA in situ) PMID:28261064
- septin8a (septin 8a): (Adult, RNA in situ) PMID:28414113
- kcnk10a (potassium two pore domain channel subfamily K member 10a): (Adult, RNA in situ) PMID:29074372
- mt2 (metallothionein 2): (Adult, RNA in situ) PMID:26571427
- dpysl4 (dihydropyrimidinase like 4): (Segmentation:14-19 somites, RNA in situ) PMID:15922676; (Pharyngula:Prim-5, RNA in situ) PMID:15922676
- gad1b (glutamate decarboxylase 1b): (Adult, RNA in situ) PMID:19673006
- dpysl2b (dihydropyrimidinase like 2b): (Segmentation:14-19 somites, RNA in situ) PMID:15922676; (Pharyngula:Prim-5, RNA in situ) PMID:15922676

Identifier: ZFA:0000941
Parent terms: is a diencephalic nucleus; part of synencephalon
